GO term: positive regulation of hippo signaling
Species: Dictyostelium discoideum
Database: Gene Ontology annotations
Description: Any process that activates or increases the frequency, rate or extent of hippo signaling.
Identifier: GO:0035332
Synonyms: positive regulation of hippo signaling pathway
Parent terms: is a regulation of hippo signaling; is a positive regulation of intracellular signal transduction
Regulates: positively regulates hippo signaling
Aspect: biological process
Evidence codes: IBA biological aspect of ancestor

Genes annotated directly (1):
- corB (WD-40 repeat-containing protein): involved in, IBA
